Organism: Canis lupus familiaris
Source: Gene Ontology annotations
Aspect: molecular function
Evidence codes: IBA biological aspect of ancestor; IEA electronic annotation

Genes annotated directly (3):
- UCN (urocortin): enables, IBA
- CRH (corticotropin releasing hormone): enables, IBA
- UCN3 (urocortin 3): enables, IEA

GO term: corticotropin-releasing hormone receptor 2 binding
Binding to a corticotropin-releasing hormone receptor type 2 (CRHR2). The CRHR2 has several splice variants that are located in sub-cortical areas of the brain and in the periphery.
Identifier: GO:0051431
Synonyms: CRHR2 binding; type 2 corticotropin releasing factor receptor binding; type 2 corticotropin-releasing factor receptor binding
Parent terms: is a corticotropin-releasing hormone receptor binding
